Organism: Homo sapiens
Source: Enrichr library lncHUB lncRNA Co-Expression
Set type: genes whose expression correlates most with the named gene across public RNA-seq samples
Resource: https://amp.pharm.mssm.edu/lnchub/

Genes (100):
KNTC1 CLSPN GINS3 KRT5 TMEM202 NOP2 TENM2 TET1 CDCA4 RCC2 HELLS LTB4R2 BNC1 NR6A1 PLBD1 C4orf51 UBAP2 KRT6A C2CD5 HORMAD1 PKP1 DDX4 FBXO45 WDHD1 FAT2
SACK1B PPRC1 TUBA1C PDCD11 RAD51 FANCD2OS NSMAF TENT5B ZBTB39 CDH3 DDX47 ZAN DSC3 NANOGP8 DLGAP5 TBPL2 SOX15 TRPV3 WDR62 METTL8 CERS3 ZNF490 HASPIN OR6C70 SLC35G3
JARID2 GJB5 CENPA FANCD2 PTPN12 RNASE10 MYBL2 CAD KRT14 TP63 ERVW-1 RRP12 SH3BP1 MICALL1 M6PR CIP2A HDGFL1 KRT6B DUSP7 C19orf85 NANOG KLRG2 KIF14 ZNF716 RESF1
TICRR PALB2 CEP85 MCM5 AEBP2 RFWD3 PHTF2 FANCE HSPBAP1 RNF168 MAPK6 WDR53 MAGEB2 SOCS4 DSG3 VENTX BICD2 PHC1 DDX11 LTB4R KLHL18 PUS7 ERCC6L CLEC12B FSCN1

Gene list: CLEC12A-AS1
